GO term: cargo adaptor activity
Species: Arabidopsis thaliana
Database: Gene Ontology annotations
Description: Binding directly to the structural scaffolding elements of a vesicle coat (such as clathrin or COPII), and bridging the membrane, cargo receptor, and membrane deformation machinery.
Identifier: GO:0140312
Parent terms: is a protein-macromolecule adaptor activity
Child terms with annotated genes: clathrin-cargo adaptor activity (12)
Aspect: molecular function
Evidence codes: IBA biological aspect of ancestor

Genes annotated directly (2):
- AT1G73430 (sec34-like family protein): enables, IBA
- AT1G31730 (Adaptin family protein): enables, IBA

Genes annotated directly: contributes to, IBA (4):
MAG1, VPS35B, VPS35A, VPS35C

Further genes annotated to more specific terms (12):
- ZIP4
- AT4G24550 (Clathrin adaptor complexes medium subunit family protein)
- AT1G47830 (SNARE-like superfamily protein)
- AT4G35410 (Clathrin adaptor complex small chain family protein)
- AT1G60070 (Adaptor protein complex AP-1, gamma subunit)
- GAMMA-ADAPTIN 1 (gamma-adaptin 1)
- AT5G46630 (Clathrin adaptor complexes medium subunit family protein)
- AP19 (associated protein 19)
- HAP13 (Clathrin adaptor complexes medium subunit family protein)
- alpha-ADR (alpha-adaptin)
- AT1G10730 (Clathrin adaptor complexes medium subunit family protein)
- AT5G22780 (Adaptor protein complex AP-2, alpha subunit)
